Disease: Waardenburg syndrome type 2E
Species: Danio rerio
Database: Alliance of Genome Resources disease annotations
Description: A Waardenburg syndrome characterized by pigmentary abnormalities of the hair, skin, and eyes, congenital sensorineural hearing loss, and absence of lateral displacement of the inner canthus of each eye that has material basis in heterozygous mutations in the SOX10 gene on chromosome 22q13.
Identifier: DOID:0110956
Synonyms: hypogonadotropic hypogonadism with anosmia and deafness, with or without hypopigmentation; Waardenburg Syndrome Type 2E, With Neurologic Involvement; Waardenburg syndrome type 2E, with or without neurologic involvement; Waardenburg Syndrome Type 2E, Without Neurologic Involvement; Waardenburg syndrome type IIE; WS2E
Parent terms: is a Waardenburg Syndrome Type 2
Evidence codes: IEA electronic annotation

Associated genes (1):
- sox10 (SRY-box transcription factor 10): implicated via orthology, IEA based on SOX10 (Hsa)
